Organism: Canis lupus familiaris
Source: Gene Ontology annotations
Aspect: biological process
Evidence codes: IBA biological aspect of ancestor; IEA electronic annotation

Genes annotated directly (3):
- MSRB1 (methionine sulfoxide reductase B1): involved in, IBA; IEA
- MSRB2 (methionine sulfoxide reductase B2): involved in, IEA
- MSRB3 (methionine sulfoxide reductase B3): involved in, IEA

Further genes annotated to more specific terms (2):
FN3K, FN3KRP

GO term: protein repair
The process of restoring a protein to its original state after damage by such things as oxidation or spontaneous decomposition of residues.
Identifier: GO:0030091
Parent terms: is a protein metabolic process
Child terms with annotated genes: protein deglycation (2)
